HOXA4 (homeobox A4)
Homo sapiens, ChEA3 tissue library, retina

Content: genes co-expressed with the factor in samples of this tissue

Co-expressed genes (300):
HOXA7, HOXB2, HOXB3, HOXB4, HOXA5, ICAM5, HOXB5, SLFN11, ALDH1L2, ARID3A, CLDN11, HOXB6, APOBEC3C, AC096921.2, PTGS1, CD109, FOXL1, TNFSF15, CCDC68, ABCC4, HIGD1AP6, ACTG2, HMSD, GALNT5, FOXF1,
RFX8, COL6A3, ANPEP, HOXB7, CD37, ADGRE5, RP11-15E18.5, TRANK1, CD248, TNFRSF11B, TCF21, SHISA3, HBD, PLAU, S1PR2, KDELR3, FERMT1, HOXA2, CHRM2, PRRX2, PAMR1, CAVIN3, SKAP2, IL18R1, RPL17P40,
COL6A2, MRPS21P9, TRPV2, RP13-461N9.2, HOXA6, CTD-2522E6.4, BIRC3, RIPOR3, HOXC4, SNAI2, NFKBIZ, EMILIN1, RP11-404P21.9, RP11-479G22.7, CASP8, TRPA1, HOXA3, SECTM1, RP11-269G24.8, RP11-100G15.10, POU5F1, IL1R1, THSD4, CTC-421K24.1, MRGPRF,
TNFSF18, TNFAIP2, RP11-629O1.3, FAM133CP, ANO4, RP13-26D14.2, SFTPA2, HTATIP2, GPR20, APOBEC3G, RP11-758B24.1, HOXC9, TNF, PDE5A, OR2AT4, BDKRB2, TEX29, AL049758.2, RPL31P58, CRIP1, SOCS1, ANXA2R, OTULIN, DPP4, RP11-626I20.1,
LAT2, HOXD11, HOXC6, SLC6A16, KLRC3, HNF1B, RP4-682E18.1, TINAGL1, HGF, EFNA1, PCOLCE, GCNT7, AKR1B1, PRKAA1, SLFN13, TNC, RP11-343C2.10, RP1-315G1.1, ITGB3, SNRPGP5, DENND3, RP4-560B9.6, RP11-182I10.1, TBX3, HMGN1P2,
COL1A2, PDGFRA, HOXD10, RBMS2, MORF4L1P5, PAX9, TBXAS1, ANGPT1, RP11-290L1.6, IFNAR2, NDUFA9P1, COX6CP1, ULBP1, C20orf144, LRRN4, MTCYBP32, NDUFB5P2, PLEK2, CCN4, RP11-162A12.3, RPL23AP70, AL445183.1, RP11-1029M24.4, KLRC4, ICOSLG,
APOBEC3D, COXFA4L3, RP5-1041C10.3, TMEM119, BICC1, ICAM1, NF1P11, NCOA3, OSMR, RP11-252A24.8, ADAMTS2, ADGRG6, CXCL1, PPARG, FGFR4, CTC-479C5.11, KLRC2, GNL3L, RP11-686G8.1, DSE, GALNT6, AL356585.1, AL356585.2, RP11-501C14.7, SERPINA6,
TEX13B, TSPAN18, CGAS, CD40, CXorf38, ME2P1, KNOP1, RNF213, AC016549.1, HLA-DPB2, CCL20, DFFA, HAS3, CH507-9B2.1, YBX1P8, COL4A6, CXCL2, AC007919.19, IL17C, RELB, SFTPA1, HMGN1P17, EIF5P2, CDK12, ADAT1,
AC083855.5, SVEP1, BDKRB1, RP5-1049G16.4, TLR6, HOXC5, CCNJP2, SLC16A5, RP11-64D22.5, CTD-2165H16.3, SLCO2B1, PDZK1IP1, CYBA, NFKBIA, TYMP, RP11-5P18.1, SH3PXD2B, SFN, C10orf55, BMS1P22, NPM1P50, AC013410.2, SHH, CDH16, RP11-11M20.2,
RP11-87N3.6, PAX2, FDX1P1, HELZ2, ETV4, SPRY4, SUCNR1, RPL34P22, RP6-191P20.3, IFNGR2, RP11-529J17.1, OR2AT2P, TRIO, CASP4, SERBP1P4, EIF3FP1, ALPK2, NTAN1, MFSD1P1, ATP7A, SYT12, RBBP8P1, FRMD8, RP11-429A20.2, DNAH5,
KIRREL1, LPAR1, TINAG, WT1, LPAR3, HAVCR1, PARP14, H2AB3, NDUFA3P1, ENG, IL27RA, RP11-75A9.3, COL7A1, MTND4P32, RP11-383F6.1, MMP1, PSORS1C1, PRKD1, CITED4, MTCO2P19, COX6B1P3, KLRC4-KLRK1, ADAP2, LAMB3, PITX1,
RP11-391L3.5, IL22RA1, RBPMSLP, CTD-2331H12.8, NDUFB4P1, BAIAP2L1, CPED1, TIMD4, ABCC3, RP11-132G19.3, WNT7B, ATP5MFP6, RAB3D, PRSS22, MRPL42P6, RBM22P3, C1QTNF8, UBE2V2P4, CLDN16, ZNF217, RP11-709A23.2, AC006539.3, DIRC1, RP1-168P16.3, ZNF587P1
